Gene set: PIL1
Species: Saccharomyces cerevisiae
Database: YeastEnrichr library PPI Hubs BioGRID 2018
Set type: interaction partners of the named gene

Genes (128):
ERV14, UBP3, SCS2, BRE5, VPS34, AIM4, ATG14, RSP5, SSB1, YGR130C, HSP104, ATG27, SSC1, KOG1, SEG1, SAM50, YTA6, ATG23, CSE4, ATG1, VPS30, RGC1, HTA2, PRP16, SAT4,
TOM1, INP51, UBE2I, PKH2, AIM3, FAB1, ATG29, COX20, SWC3, YAF9, SPT7, CRN1, PUF2, LSP1, ACF2, ATG31, SSB2, RPL9B, MSC3, TAF6, CLB3, SEC10, TAF12, RTN1, SEG2,
RAD59, RVS161, FOL2, NRD1, THI11, HEK2, BFR1, MID1, VPS15, GIS2, ATG9, DHH1, SUI1, CCT4, EIS1, HEM13, ATG11, UBP8, CCR4, LAS17, ELA1, SRO9, ATG17, TEF1, UBC,
URN1, SIC1, YGR237C, GCN5, SAP1, SWR1, XRN1, MSK1, VPS72, SEC24, ULP1, CDC14, RPN1, RVB1, PXA2, RPN11, HRR25, BCK1, RAD1, TAF9, RVB2, DUN1, PXA1, RTG2, BDF2,
SEC23, ATG13, PIL1, RCK2, DSN1, ORC1, SEC13, SEN15, PUF3, PKH1, POP2, NIP1, RPS25A, VPS64, IRS4, YPL150W, ATG8, SLF1, MLC1, PSK2, NAB2, SKN1, MIC60, SMI1, SEC27,
MRP8, YLR179C, SLT2
